FOREBRAIN
Homo sapiens, Enrichr library TISSUES Curated 2025

Set type: genes or proteins expressed in a tissue or cell type
Resource: https://tissues.jensenlab.org/Search

Genes (1948):
AAGAB, AARSD1, ABCB1, ABCB8, ABCC4, ABCF3, ABCG2, ABCG4, ABHD13, ABHD5, ABLIM2, ABR, ABTB3, ACAP3, ACD, ACER3, ACHE, ACLY, ACOT13, ACOT7, ACOX1, ACP7, ACSF2, ACSS1, ACTR10,
ACTR1A, ACTR3B, ACTR8, ACVR2A, ADAR, ADCY2, ADCY8, ADCYAP1R1, ADD1, ADGRA2, ADGRV1, ADH7, ADI1, ADIPOR2, ADM, ADORA1, ADORA2A, ADRA1A, ADRA1D, AFDN, AFTPH, AGBL4, AGPAT5, AGTPBP1, AHCYL1,
AHCYL2, AIDA, AIF1L, AIFM2, AIFM3, AKAIN1, AKAP13, AKAP6, AKAP7, AKAP8L, AKR1B1, ALDH18A1, ALDH1L1, ALDH4A1, ALDH6A1, ALDH7A1, ALOXE3, ALPL, AMIGO1, AMPD2, AMT, AMZ2, ANAPC4, ANGPT2, ANK3,
ANKRD28, ANKRD34A, ANKRD37, ANKRD42, ANKRD45, ANKRD50, ANKS1B, ANKS3, ANO10, ANO3, ANXA6, AP1S1, AP3B2, AP3S2, APBB1, APLN, APP, ARAP3, ARB2A, ARFGAP2, ARG2, ARHGAP21, ARHGAP33, ARHGAP36, ARHGAP44,
ARHGDIA, ARHGEF28, ARHGEF3, ARHGEF33, ARHGEF7, ARHGEF9, ARID4B, ARIH2, ARK2C, ARL13B, ARL3, ARL8A, ARL8B, ARMC2, ARMC6, ARNT2, ARPP19, ARPP21, ARV1, ASAH2B, ASB8, ASIC2, ASMT, ASPH, ASPHD2,
ASRGL1, ASTE1, ATAD3C, ATG13, ATG14, ATG2A, ATIC, ATOH8, ATOSA, ATOSB, ATP10B, ATP11C, ATP13A2, ATP13A4, ATP1A3, ATP1B2, ATP2B1, ATP2B3, ATP2B4, ATP2C1, ATP5MC3, ATP6AP2, ATP6V0A1, ATP6V1A, ATP6V1B2,
ATP6V1H, ATP8A2, ATRNL1, ATXN10, ATXN2L, ATXN7L3, AZIN2, B3GALT2, BAIAP3, BASP1, BBS10, BCAN, BCAS1, BCKDHB, BCL11B, BCL7A, BCL7B, BCLAF3, BCOR, BCORL1, BDH2, BEGAIN, BEST1, BEX2, BICD1,
BICRAL, BLMH, BLTP1, BLTP2, BMP8B, BMPER, BMPR2, BRF1, BRF2, BRINP3, BRIX1, BRK1, BRSK2, BTBD10, BTBD7, BTBD8, BTN2A2, BTN3A1, BUB1B-PAK6, BUD13, C1GALT1C1, C1QTNF3, C1QTNF5, C1QTNF8, C1QTNF9,
C1QTNF9B, C2CD4C, C2CD5, CA10, CAB39, CABLES1, CACFD1, CACNA1A, CACNA1C, CACNA1E, CACNB1, CACNB4, CACNG3, CACNG4, CACNG5, CADM2, CADM4, CADPS, CALB1, CALCR, CALD1, CAMK2B, CAMKK1, CAMKK2, CAMTA2,
CANT1, CAPN12, CAPN15, CAPN5, CAPZA2, CARM1, CARNS1, CASQ2, CBFA2T2, CBR1, CCAR2, CCDC126, CCDC167, CCDC3, CCDC77, CCDC82, CCDC88A, CCKAR, CCKBR, CCN3, CCNDBP1, CCNI, CCNL2, CCNO, CCSAP,
CCSER2, CCT2, CD164, CD47, CD55, CD84, CD99L2, CDC50A, CDH12, CDH4, CDIP1, CDK16, CDK18, CDK5R2, CDK5RAP2, CDKL2, CELF6, CENPM, CENPN, CEP44, CERS1, CES4A, CES5A, CFAP300, CFAP52,
CFAP91, CFC1, CFH, CFLAR, CGN, CGREF1, CHCHD7, CHD6, CHIC1, CHID1, CHML, CHMP2B, CHMP5, CHN1, CHORDC1, CHP2, CHRFAM7A, CHRNA2, CHRNA4, CHRNA6, CHRNB2, CHRNB3, CHTOP, CIART, CIMIP2B,
CINP, CISD3, CKB, CKMT1A, CKMT1B, CLBA1, CLCN6, CLDN2, CLDND1, CLEC18A, CLIC6, CLIP4, CLNS1A, CLPTM1, CLSTN1, CLTA, CMKLR2, CMPK1, CMSS1, CMTM8, CNIH4, CNN3, CNNM1, CNNM3, CNOT12,
CNPY3, CNTN1, COLEC11, COMMD1, COMMD5, COPB1, COPS3, COPS8, COPZ1, COQ10B, COQ6, CORO1B, CORO2B, COX10, COX11, COX4I1, COX7A2, CPE, CPEB4, CPED1, CPNE8, CPOX, CPT1C, CREB3L3, CREBZF,
CREG2, CRELD1, CRHBP, CRHR1, CRHR2, CRYL1, CRYZ, CSAD, CSDE1, CSGALNACT1, CSRP1, CTC1, CTNNA1, CTNNA2, CTNNB1, CTXN2, CUL9, CUX1, CWF19L1, CX3CR1, CXXC1, CYB561, CYB5D2, CYCS, CYFIP2,
CYP26B1, CYP2J2, CYP46A1, CYP7B1, D2HGDH, DAOA, DAPK1, DAZAP2, DBNDD1, DBNDD2, DCLK1, DCLK2, DCP1A, DCTN6, DCUN1D1, DDB1, DDI2, DDOST, DDTL, DDX17, DDX23, DDX3Y, DDX41, DEAF1, DEF8,
DENND1A, DENND5A, DEPDC4, DEPP1, DGCR6L, DGKG, DGKH, DHRS11, DHX29, DKK3, DLGAP1, DMAC2L, DMD, DMTF1, DMTN, DNAAF1, DNAAF4, DNAAF5, DNAH6, DNAH7, DNAJA1, DNAJA2, DNAJA3, DNAJC19, DNAJC24,
DNAJC5, DNAJC6, DNAL1, DNALI1, DNER, DNM1L, DOCK7, DOK6, DOP1A, DPCD, DPF1, DPH6, DPP10, DPP6, DPYSL5, DRC1, DRC10, DRC11, DRC8, DRD2, DRD5, DST, DTNA, DUSP22, DYNC1I2,
DYNLT3, ECEL1, ECHDC1, ECPAS, EEF1A2, EEF1AKMT4-ECE2, EEF1E1, EFNB3, EFS, EFTUD2, EGLN1, EHD3, EIF1AX, EIF2AK1, EIF3F, EIF3M, ELAC2, ELAPOR2, ELAVL3, ELAVL4, ELMOD1, ELOA, ELOVL4, ELOVL7, ELP3,
ELP5, EMC1, EMC4, EMC7, EML2, EML4, EMX2, ENC1, ENKUR, ENO2, ENOPH1, ENTPD5, ENTPD6, ENTREP2, ENTREP3, ENY2, EOGT, EPB41L1, EPHA4, EPHX1, EPOR, EPS15L1, EPS8L2, ERBB3, ERCC6L2,
ERGIC1, ERI2, ERICH3, ERLN, ERMARD, ERMN, ERMP1, ESD, ESM1, ETF1, ETNPPL, ETV3L, ETV4, EVA1C, EVI2A, EVL, EXD1, EXD2, EXOC5, EXOG, EXT2, EXTL2, EYA3, EZH1, F8,
FAAP20, FABP3, FAIM2, FAM131B, FAM161A, FAM169A, FAM171B, FAM181A, FAM20B, FAM217B, FAM234A, FAM234B, FAM3A, FAM47E-STBD1, FAM53B, FARS2, FARSB, FAXDC2, FBXL15, FBXL4, FBXL5, FBXW11, FDFT1, FDXR, FEM1B,
FGD6, FGF12, FICD, FIP1L1, FLII, FLRT1, FLYWCH1, FMNL2, FMO1, FOLH1, FOXJ3, FOXP2, FOXRED1, FRA10AC1, FRAS1, FRMD4A, FRMPD2, FRMPD4, FRS2, FUCA2, FUT8, FXYD6-FXYD2, FYRD1, FYTTD1, FZR1,
GAB3, GABARAP, GABARAPL2, GABRA2, GABRA4, GABRG1, GABRG2, GABRR1, GAL3ST4, GALC, GALNT11, GALNT2, GALNTL6, GALR2, GAP43, GAPT, GARNL3, GARS1, GAS7, GBGT1, GCA, GCLC, GDAP1L1, GDPD2, GEMIN8,
GEN1, GFAP, GFRA1, GFRA3, GIMAP1, GIN1, GJB1, GJB6, GJC2, GJC3, GK5, GLMP, GLRB, GLTP, GM2A, GMFB, GMNN, GNA12, GNA13, GNA14, GNAQ, GNAZ, GNE, GNG7, GNPDA1,
GNPDA2, GOLT1B, GON4L, GON7, GOT2, GPBP1, GPC6, GPHN, GPNMB, GPR12, GPR155, GPR17, GPR183, GPR61, GPR85, GPRIN1, GPT2, GRAMD1B, GRAMD2A, GRAMD2B, GRB7, GRIA1, GRIA3, GRID1, GRIK4,
GRIK5, GRK1, GRM2, GRSF1, GSDME, GSKIP, GSN, GSTK1, GSTM5, GSTO2, GTF2H1, GTF3C3, GTPBP10, GTPBP8, H2BC11, H2BC18, H2BC9, H3C7, HAAO, HACE1, HADHA, HADHB, HAGH, HAP1, HARS1,
HAUS8, HAX1, HBS1L, HCFC2, HCK, HCN4, HDAC10, HDX, HEATR3, HEATR5A, HEATR5B, HEBP1, HECTD2, HEPN1, HERC3, HERC6, HEXA, HHAT, HIPK2, HLA-B, HLCS, HLF, HM13, HMBOX1, HMGCR,
HMGN3, HMGN4, HOGA1, HOMER1, HOMER2, HOXA10, HOXD1, HP1BP3, HPCA, HPCAL4, HPGDS, HRH3, HS3ST5, HS6ST1, HS6ST2, HS6ST3, HSDL2, HSP90AB1, HSPA13, HSPB8, HSPBP1, HTR2A, HTR2C, HTR3A, HTR4,
HTR6, HYDIN, HYI, HYLS1, ICE1, ID2, ID3, IDH2, IDH3A, IFI16, IFIT5, IFNGR1, IFRD1, IFT22, IFT80, IGFBP7, IL13RA1, IL1RAPL2, IL20RB, IL32, IL34, IMP4, IMPA1, ING3, ING5,
INO80C, INPPL1, INSIG2, INSYN2A, INTS3, INTS6L, INTU, IPCEF1, IPO9, IRAG1, IRX6, ISCA1, ITGA3, ITGA6, ITIH5, ITM2C, ITPKB, IWS1, JADE1, JAKMIP1, JAM3, JAZF1, JMJD1C, JMJD7, JMY,
KALRN, KCNA1, KCNAB1, KCNAB2, KCNB1, KCNC2, KCND2, KCND3, KCNE4, KCNF1, KCNH2, KCNH6, KCNH8, KCNIP3, KCNIP4, KCNJ1, KCNJ13, KCNJ4, KCNK4, KCNMA1, KCNN1, KCNN2, KCNQ2, KCNQ3, KCNT1,
KCP, KCTD1, KCTD13, KCTD18, KDELR2, KDM2B, KDSR, KIAA0319, KIAA0319L, KIF13B, KIF16B, KIF19, KIF1A, KIF1B, KIF1C, KIF20B, KIF21A, KIF22, KIF5A, KIF6, KISS1R, KITLG, KIZ, KL, KLC4,
KLF10, KLF12, KLF3, KLF4, KLF8, KLHDC1, KLHL13, KLHL2, KLHL21, KLHL35, KLHL9, KLK11, KLK6, KLK8, KNDC1, KRABD1, L3MBTL2, LACTB2, LAMP5, LANCL3, LAPTM4B, LARP6, LARS1, LAYN, LCNL1,
LDHD, LDLR, LDLRAD2, LEF1, LGALS1, LGALS3, LGALS8, LGI3, LHFPL1, LHFPL5, LHFPL6, LHX2, LHX6, LIMA1, LIMK1, LIN7A, LINGO1, LMBR1, LMBRD1, LMCD1, LMNA, LMO3, LMTK1, LNX1, LONRF2,
LOXL1, LPAR1, LPAR4, LPAR6, LPCAT1, LPIN1, LRGUK, LRP3, LRPPRC, LRRC49, LRRC4B, LRRC4C, LRRC56, LRRC57, LRRC7, LRRC70, LRRN3, LRRN4, LRRTM3, LRTM1, LRTM2, LSM1, LSM2, LSM4, LSR,
LYPD1, LYPD6, LZTS2, MAD1L1, MAGED4, MAGED4B, MAGEE2, MAML2, MAMLD1, MAP10, MAP1LC3A, MAP1S, MAP2K4, MAP3K14, MAP3K5, MAP7, MAP7D1, MAP7D2, MAP9, MAPK9, MAPKAP1, MAPRE2, MARCHF3, MAT2B, MATCAP1,
MATR3, MAX, MB21D2, MBD6, MC4R, MCAT, MCF2, MCF2L, MCL1, MDGA2, MECR, MED15, MED21, MEF2A, MEGF9, MEIS3, METTL18, METTL24, MFAP3L, MFSD12, MFSD6, MFSD8, MIA3, MIB1, MICAL1,
MICALL2, MICU1, MINPP1, MITD1, MITF, MKKS, MLANA, MLC1, MLH1, MMGT1, MOBP, MOG, MOGS, MON2, MOSPD2, MPC2, MPP2, MPP7, MPZ, MRAP2, MRAS, MRFAP1, MRFAP1L1, MRO, MRPL10,
MRPL11, MRPL36, MRPL50, MRPL57, MRPS25, MRTFB, MSANTD3-TMEFF1, MSL3, MSMO1, MSRA, MSTO1, MTCH2, MTHFD1, MTHFR, MTMR11, MTMR7, MTMR9, MTNR1A, MTREX, MTRF1, MTURN, MXI1, MYBBP1A, MYBPC1, MYCBP2,
MYCL, MYCT1, MYH11, MYLK, MYNN, MYO16, MYO18A, MYO1H, MYRIP, MYZAP, N4BP3, NADK, NALF1, NANOS3, NAPB, NARS1, NCBP3, NCEH1, NCKAP5, NCKIPSD, NCOA7, NCOR2, NDEL1, NDNF, NDOR1,
NDRG2, NDRG4, NDST3, NDUFA8, NDUFAB1, NDUFAF2, NDUFAF4, NDUFB6, NDUFB7, NDUFS1, NDUFS3, NECAB2, NEGR1, NEIL2, NEK4, NEK6, NELL1, NELL2, NEMP1, NEUROD4, NEUROD6, NFASC, NFIB, NFKB1, NGLY1,
NHLRC1, NIM1K, NIPA1, NISCH, NKAPL, NKD1, NKPD1, NKX6-2, NLK, NME7, NME9, NMNAT3, NMRK1, NODAL, NOG, NOL3, NOL4, NOL9, NOTO, NOVA1, NPAT, NPEPL1, NPIPB5, NPL, NPNT,
NPTX1, NPY2R, NPY5R, NQO1, NR1D2, NR2E1, NRCAM, NRG1, NRGN, NRIP2, NSD2, NSF, NSG2, NT5C2, NT5C3A, NT5DC1, NT5M, NTRK2, NUAK1, NUDT12, NUDT3, NUP153, NUP93, NWD1, NXPE3,
NXPH3, NYAP1, OAT, OGDHL, OLA1, OLFM3, OLIG2, OLR1, OMA1, OPALIN, OPCML, OPN4, OPRD1, OR13A1, OR2H2, OR2S2, OR7A5, ORC4, OSBP2, OSBPL8, OTOF, OTUD5, OTUD6B, P2RY12, P2RY13,
P4HTM, PABPC5, PACS2, PACSIN1, PAFAH1B1, PAPLN, PAQR6, PARG, PARK7, PARP3, PARP9, PARS2, PCCB, PCDH10, PCDH17, PCDH20, PCDH9, PCDHA4, PCDHB6, PCDHGA5, PCID2, PCMT1, PCNP, PCNX4, PCP4,
PCSK2, PCYT1B, PDE2A, PDE4B, PDE4C, PDE4DIP, PDE5A, PDE6B, PDE8A, PDE8B, PDHA1, PDHB, PDIA2, PDIA6, PDLIM2, PDPR, PDYN, PEBP1, PEG3, PELI3, PEMT, PER1, PEX10, PEX5L, PGAP1,
PGBD2, PGBD5, PGM1, PGPEP1, PHACTR1, PHACTR3, PHC2, PHC3, PHF14, PHF2, PHF24, PHF6, PHIP, PHKA2, PHLDA3, PHLPP1, PHLPP2, PHYHD1, PHYHIPL, PI4K2A, PIAS1, PIGG, PIGH, PIGT, PIP4K2A,
PIP4P1, PIP5K1A, PIRT, PITHD1, PITPNM3, PKIB, PKN1, PKP4, PLA2G4C, PLAAT3, PLCD1, PLCD3, PLD5, PLD6, PLEKHA5, PLEKHA7, PLEKHB1, PLEKHH1, PLEKHM3, PLLP, PLPP6, PLPPR2, PLPPR3, PLPPR4, PLS3,
PLSCR3, PLSCR4, PLXNA4, PLXNB3, PMCH, PMS2, PNCK, PNKD, PNMA5, PNPLA4, PNPLA5, PNPLA7, PNPLA8, POC5, POGLUT1, POLR2M, POLR3G, PON2, PORCN, PPARD, PPFIA2, PPIA, PPIH, PPIL2, PPIL4,
PPM1E, PPM1F, PPM1K, PPME1, PPP1R18, PPP1R9B, PPP2R1B, PPP2R2B, PPP2R2C, PPP2R5A, PPP2R5C, PPP2R5D, PPP3CA, PPP4R2, PPP4R3B, PRAF2, PRAG1, PRCC, PRDM10, PRDX2, PREX1, PRG2, PRICKLE1, PRICKLE4, PRKACB,
PRKAR1B, PRKCA, PRKCB, PRKCD, PRKCG, PRKCH, PRKCZ, PRMT6, PRMT9, PRND, PRNP, PRPF40A, PRPF40B, PRRG1, PRTFDC1, PRUNE1, PRUNE2, PSD2, PSD4, PSMB5, PSMC6, PSMD10, PSMD6, PSMD9, PSTK,
PTER, PTGES3, PTGES3L-AARSD1, PTGR1, PTGS1, PTK2B, PTP4A1, PTPDC1, PTPN5, PTPN7, PTPRA, PTPRN, PTPRR, PUM1, PWWP3B, PXDC1, PYCR3, QTRT1, R3HDM1, RAB14, RAB18, RAB24, RAB26, RAB27B, RAB2A,
RAB2B, RAB37, RAB40B, RAB4A, RAB5A, RAB5B, RAB6A, RAB6B, RABAC1, RAD51D, RAD52, RALB, RALYL, RAN, RANBP10, RANBP2, RAP1B, RAP2A, RAP2C, RAPGEF3, RAPGEF4, RASD1, RASGEF1A, RASGRF2, RASGRP1,
RASGRP2, RASL12, RASSF8, RBBP5, RBBP6, RBM11, RBM24, RBM25, RBM26, RBM4B, RBP7, RCN3, RCVRN, RDX, REM1, REPS2, RERG, RFC5, RFX8, RFXAP, RGL2, RGN, RGPD8, RGS14, RGS18,
RGS19, RGS3, RGS4, RGS7BP, RGS8, RHOB, RHOBTB3, RHOT1, RHPN2, RIC3, RICTOR, RIMS1, RIMS2, RIPK3, RIPOR1, RLBP1, RMDN3, RNASEH2A, RNASEK, RND2, RNF103-CHMP3, RNF111, RNF121, RNF13, RNF170,
RNF20, RNF207, RNF208, RNF7, RNPS1, RO60, ROM1, RPAIN, RPE65, RPF1, RPH3A, RPL19, RPL28, RPN1, RPP21, RPRD1B, RPS6KA5, RPS6KC1, RRAGA, RRAGD, RRM2B, RRN3, RRP12, RSKR, RSL1D1,
RSPO3, RSRP1, RSU1, RTCB, RTN3, RTN4IP1, RTP5, RUFY2, RUNDC1, RUNDC3A, RXFP1, RXFP3, RXRA, RYR2, S100A1, S1PR1, SAA2, SAFB2, SAMD9L, SAP18, SARAF, SART3, SASS6, SATB1, SBDS,
SCAMP5, SCARB2, SCG2, SCG3, SCN3B, SCNN1D, SCRN1, SCRN3, SCYL1, SDC4, SDCCAG8, SDHA, SDHC, SDR39U1, SEC22B, SEC22C, SEC23A, SEC31A, SECISBP2, SEL1L3, SEMA4F, SEMA5B, SEMA7A, SEPTIN2, SEPTIN3,
SEPTIN4, SERINC1, SERPINA3, SERPINE2, SERPINI1, SERTAD2, SERTAD4, SESN2, SETD2, SETD3, SETD5, SETDB2, SETX, SF1, SF3B6, SGCE, SGIP1, SGK1, SGPP1, SGPP2, SGSM3, SH2D5, SH3BP5L, SH3D19, SH3TC2,
SHANK1, SHISA5, SHISA6, SHOC2, SHPRH, SIAE, SIAH3, SIRAL2, SIRPA, SIRPB1, SIRT5, SKAP2, SKIDA1, SLAIN1, SLC11A2, SLC13A3, SLC14A1, SLC16A12, SLC16A14, SLC16A3, SLC16A4, SLC17A6, SLC17A7, SLC18A2, SLC18A3,
SLC18B1, SLC1A1, SLC1A2, SLC1A3, SLC1A4, SLC22A1, SLC22A15, SLC23A1, SLC25A12, SLC25A23, SLC25A29, SLC25A34, SLC25A37, SLC25A46, SLC25A48, SLC26A4, SLC27A4, SLC2A3, SLC30A3, SLC30A8, SLC35D1, SLC35D3, SLC35E3, SLC35F1, SLC35F3,
SLC37A3, SLC38A1, SLC38A3, SLC39A12, SLC39A14, SLC3A1, SLC43A2, SLC44A2, SLC45A3, SLC4A10, SLC4A11, SLC4A2, SLC4A3, SLC4A8, SLC5A11, SLC5A7, SLC60A1, SLC6A12, SLC6A13, SLC6A17, SLC6A4, SLC6A7, SLC6A8, SLC7A10, SLC7A8,
SLC9D1, SLCO1C1, SLCO2B1, SLCO4A1, SLF1, SLITRK1, SLITRK3, SMAP2, SMARCE1, SMC6, SMIM17, SMIM29, SMIM44, SMIM8, SMN1, SMN2, SMOC1, SMOX, SNAP25, SNCA, SND1, SNN, SNRNP35, SNRPD3, SNRPF,
SNTG1, SNX10, SNX14, SNX32, SOAT2, SOCS5, SOD2, SORBS2, SORD, SOS1, SOX14, SP8, SPAG16, SPAG6, SPATA6L, SPHKAP, SPIDR, SPIN3, SPIRE1, SPNS1, SPOCK1, SPOCK2, SPOCK3, SPRY2, SPSB3,
SPTY2D1, SQSTM1, SRARP, SRD5A1, SRP9, SRPRA, SRRT, SRSF10, SRSF2, SRSF8, ST20-MTHFS, STAP1, STAU2, STEAP1B, STIM2, STK25, STKLD1, STMN4, STOM, STOML1, STOX1, STRIP1, STT3A, STUM, STX1A,
STXBP3, STXBP6, STYK1, SUCLG2, SULT1A1, SULT4A1, SUMO1, SUMO2, SUN1, SUSD1, SVOP, SYBU, SYCP2, SYN1, SYNDIG1, SYNGAP1, SYNGR3, SYNPO, SYNPR, SYP, SYT1, SYT12, SYT15, SYT16, SYT3,
SYT5, SYVN1, TACO1, TAF11, TAF13, TAF1B, TAF6, TAFA1, TAFA2, TAFA5, TAGLN3, TAMM41, TANGO2, TARDBP, TAS2R1, TAX1BP1, TBC1D1, TBC1D2, TBCE, TBCEL, TBXAS1, TCAF2, TCAIM, TCERG1L, TCF7L2,
TDRD5, TDRD7, TDRKH, TENM2, TEPSIN, TESPA1, TFE3, TGFA, TGFB1I1, TGFB2, THAP10, THEMIS, THRA, THY1, TIGD6, TIMM17B, TIMM44, TIMM9, TIPE3, TLE4, TLE5, TLK1, TLR4, TMED10, TMED4,
TMEM108, TMEM11, TMEM126B, TMEM128, TMEM130, TMEM132C, TMEM132D, TMEM144, TMEM158, TMEM165, TMEM17, TMEM185B, TMEM214, TMEM220, TMEM223, TMEM232, TMEM233, TMEM255A, TMEM273, TMEM41B, TMEM47, TMEM53, TMEM67, TMIE, TMPRSS4,
TMPRSS9, TMSB4Y, TMT1B, TMTC1, TMTC3, TMX1, TNFAIP1, TNFSF10, TNK2, TNRC6B, TNS3, TOB1, TOGARAM1, TOP3A, TOR1A, TOR1B, TOX2, TOX4, TP53BP2, TPD52, TPGS2, TPK1, TPM1, TPRG1L, TPST1,
TRAF1, TRAF5, TRAFD1, TRAPPC14, TRH, TRIM36, TRIM6-TRIM34, TRMT10B, TRPM3, TSC2, TSC22D1, TSFM, TSNAX, TSPAN14, TSPAN7, TSPYL2, TSSK1B, TTC39C, TTC8, TTR, TTYH2, TUBA8, TUBGCP3, TUSC2, TVP23A,
TXNRD1, TYW1B, UBA6, UBAP1, UBE2A, UBE2E1, UBE2F, UBE2G1, UBE2J2, UBE2L3, UBE2Q2, UBE2W, UBE4B, UBL3, UBP1, UBQLN2, UCK1, UCMA, UFL1, UGT2A2, UIMC1, ULK3, UNC5B, UPK3B, UPRT,
UQCR11, UQCRC1, USP12, USP21, USP34, USP39, USP4, USP43, USP45, USP46, USP54, USP8, UST, UTP11, UXT, VAMP7, VARS2, VASP, VEZT, VMA22, VPS37C, VPS45, VPS8, VTI1B, VWA3B,
VWA8, VWC2L, VXN, WAC, WDFY3, WDR36, WDR49, WDR5B, WEE1, WFS1, WNT10B, WNT4, WSB1, WSB2, WTAP, WWC1, WWC3, WWTR1, XPC, XPO1, YAF2, YAP1, YIPF1, YWHAE, YWHAZ,
ZBTB18, ZBTB33, ZBTB42, ZC3H12B, ZC3H12C, ZC3H15, ZC3H6, ZCCHC4, ZCCHC9, ZDBF2, ZDHHC8, ZDHHC9, ZEB1, ZFAND6, ZFC3H1, ZFP1, ZFP62, ZFP82, ZFP90, ZFTRAF1, ZFYVE27, ZMIZ2, ZMYND11, ZMYND8, ZNF10,
ZNF133, ZNF138, ZNF180, ZNF189, ZNF195, ZNF2, ZNF211, ZNF212, ZNF214, ZNF23, ZNF25, ZNF260, ZNF286A, ZNF322, ZNF329, ZNF34, ZNF346, ZNF354B, ZNF384, ZNF41, ZNF439, ZNF442, ZNF48, ZNF493, ZNF506,
ZNF540, ZNF569, ZNF584, ZNF600, ZNF611, ZNF618, ZNF620, ZNF621, ZNF649, ZNF658, ZNF662, ZNF664, ZNF691, ZNF708, ZNF710, ZNF721, ZNF75D, ZNF839, ZNG1B, ZSCAN1, ZSCAN18, ZSCAN20, ZZEF1
